Organism: Rattus norvegicus
Source: miEAA, miRBase Seed family mature

microRNAs (1):
- rno-miR-27a-5p

microRNA set: GGGCUUA
